Organism: Caenorhabditis briggsae
Source: WormBase development annotations

Genes expressed at this stage (2):
- CBG13460 (Protein CBG13460): WBPaper00040859
- CBG02702 (Protein CBG02702): WBPaper00040859

Further genes annotated to more specific terms (1):
- CBG11663

Life stage: L3
The third stage larva of nematodes.
Identifier: WBls:0000108
Synonyms: L3 larva nematode
Parent terms: is a occurrent; is a nematode larval stage
Child terms with annotated genes: L3 larva Ce (1)
